Organism: Mus musculus
Source: TFLink, small- and large-scale evidence

Targets (1):
Col2a1

Transcription factor: Scx (scleraxis scleraxis bHLH transcription factor)
